Splanchnic vein thrombosis
Homo sapiens, DisGeNET, all sources

UMLS: C4022560
Class: Disease or Syndrome

Score 0.1 to 0.3 (7):
- CASR (calcium sensing receptor)
- CFTR (CF transmembrane conductance regulator)
- CPA1 (carboxypeptidase A1)
- PRSS1 (serine protease 1)
- PRSS2 (serine protease 2)
- SPINK1 (serine peptidase inhibitor Kazal type 1)
- CTRC (chymotrypsin C)

Score below 0.1, mostly text-mined (8):
- JAK2 (Janus kinase 2)
- CALR (calreticulin)
- ABL1 (ABL proto-oncogene 1, non-receptor tyrosine kinase)
- BCR (BCR activator of RhoGEF and GTPase)
- CPB2 (carboxypeptidase B2)
- MPL (MPL proto-oncogene, thrombopoietin receptor)
- SP1 (Sp1 transcription factor)
- PIGM (phosphatidylinositol glycan anchor biosynthesis class M)
